Compound: PD178039
Species: Homo sapiens
Database: Probes & Drugs

Targets (5):
- PLAU (plasminogen activator, urokinase): biochemical pActivity 4.32
- CTRC (chymotrypsin C): biochemical pActivity 5.15
- KLKB1 (kallikrein B1): biochemical pActivity 4.73
- ELANE (elastase, neutrophil expressed): biochemical pActivity 7.34
- F2 (coagulation factor II, thrombin): biochemical pActivity 4.96
